Organism: Gallus gallus
Source: Gene Ontology annotations
Aspect: biological process
Evidence codes: IEA electronic annotation

Genes annotated directly (1):
- OXTR (oxytocin receptor): involved in, IEA

GO term: female mating behavior
The specific behavior of a female organism that is associated with reproduction.
Identifier: GO:0060180
Parent terms: is a mating behavior
